pentobarbital
Homo sapiens, DrugCentral

Targets (6):
- GABRA1 (gamma-aminobutyric acid type A receptor subunit alpha1): positive allosteric modulator; mechanism of action; pEC50 4.301; ion channel
- GABRA2 (gamma-aminobutyric acid type A receptor subunit alpha2): pEC50 4.3; ion channel
- GABRB2 (gamma-aminobutyric acid type A receptor subunit beta2): positive allosteric modulator; mechanism of action; pEC50 4.301; ion channel
- GABRB3 (gamma-aminobutyric acid type A receptor subunit beta3): positive allosteric modulator; mechanism of action; pIC50 4.06; ion channel
- GABRG2 (gamma-aminobutyric acid type A receptor subunit gamma2): positive allosteric modulator; mechanism of action; pEC50 4.301; ion channel
- KCNH2 (potassium voltage-gated channel subfamily H member 2): pIC50 2.553; ion channel
